# HIVEP2 (HIVEP zinc finger 2)

Organism: Homo sapiens
Source: ChEA3 tissue library, other lower GI
Content: genes co-expressed with the factor in samples of this tissue

Co-expressed genes (300):
RIC1, LYST, EPG5, TANC2, CDC42BPA, USP32, MCFD2, MYO5A, FNDC3B, WDFY3, TAOK1, GPATCH2L, EXOC6B, AKT3, STARD13, ARHGEF12, ASXL2, MYCBP2, IQGAP1, WASHC5, ANKRD28, NPC1, WDR7, MAP3K4, DNAJC13,
GIT2, NIN, TRIP12, PTPRM, DOCK1, ABCA1, ABCA9, ARIH1, TANC1, ATP10D, SEC24D, ATG2B, YEATS2, SETX, UBR5, FRY, NF1, MIA3, NOTCH2NLA, RIN2, USP34, DOCK4, ARHGAP21, TASOR2, PSME4,
ATP2B4, RNF169, SMG1, VPS13D, NUP98, SBF2, RAB11FIP1P1, UBR1, EHBP1, AK3P5, PSD3, MACF1, DDHD1, HERC1, APBB2, MARF1, NUTM2G, FBXO38, BRD10, AFF4, KIF13A, CBLB, USP31, INO80, KLHL5,
WNK1, RGPD5, CLTC, DIP2B, DDX60L, LRRC8C, ABL2, JAK1, ICE1, EGFR, YLPM1, ASCC3, TESPA1, PDGFRA, BLTP3B, CLASP1, KIDINS220, SCAF8, BIRC6, BTBD9, ATP6V1C1, UBR4, SEC24B, PARP4, EIF2AK3,
ANKFY1, EDEM1, MED13L, BMPR2, FBXW11, SEC31A, TEAD1, AREL1, ZMYM4, NEGR1, CEP170, FAM186B, ZBED6, MAML2, SPG11, SRGAP2, IRS1, CCDC6, TAF1, ECPAS, GPR137B, ASH1L, VPS13B, RP11-438J1.1, PTPN21,
TNKS, MEF2A, AHNAK, DSE, SMG1P3, ARID1B, ZRANB1, RALGAPB, FER, CBL, CLIP4, DYNC1H1, POGK, TRAPPC11, HIPK1, KCTD20, TJP1, ZFYVE9, RAB3GAP2, ANTXR2, ARFGEF1, MYO9A, PRR14L, B4GALNT2, MLLT10,
INPP4A, PCDHGB3, CSNK1A1, IGF1R, NFAT5, CYB5R4, DLC1, SNX25, PRDM4, PLEKHG1, MRTFB, TRIO, VPS13C, ATXN7, SZT2, BICC1, HNRNPA1P49, STXBP5, CH17-472G23.4, AKR1B15, ALPK1, KMT2A, RNF217, BICRAL, GNA13,
IGF2R, AKAP13, PCNX1, DIAPH2, GADL1, RYK, ITGB1, TTL, DMXL2, NOTCH2, ZNF805, SEC23IP, DYNAP, UTRN, EP300, RASA1, PIK3C3, MTMR3, ANKIB1, MKLN1, XPO7, TTC28, DICER1, ANKRD20A19P, PDK1,
NCOA3, SNX19, PRDM7, ANKRD17, SMG1P1, CPED1, BLTP2, SETD2, UGGT1, COG6, INVS, ARID2, RC3H2, SPTLC1, DOCK7, RNF213, MBNL1, RALGAPA1, SIN3A, TPP2, ZSCAN20, SMG1P2, ATP2A2, UBR2, RP11-453N18.1,
MARK2P8, CCSER2, USP24, ADAM17, ITGB3, CYLD, PTPRG, ZNF407, ERCC6, NBEA, ITPR2, SSH1, ITFG1, TAB2, MDN1, DENND4A, PCDHGC5, ERVFRD-1, LAMC1, TRIM44, NSD1, TRRAP, PARP8, UBE3C, KIF1B,
RPS15AP16, RLIM, UBR3, HMBOX1, ADAM9, KAT6A, DGKG, ATMIN, RP11-17E4.1, BLTP1, FOCAD, CDK13, CSRNP2, DOCK11, ERMP1, KLF7, ZNF621, DOCK10, FYCO1, RNF6, KMT2C, IGFL4, MTOR, CXCR6, ENTPD4,
FNDC3A, RP3-522J7.5, RAD17P2, TRANK1, FTH1P24, TRAPPC10, SLC9D1, DDR2, EFCAB14, FNIP1, PTEN, ATM, IARS1, RASGRP1, ATP8B4, PDS5A, SMAD2, MED13, UNC80, UHRF2, RPS6KC1, FBXL4, OSMR, RABEP1, ZNF462
